# GMP kinase activity

Organism: Danio rerio
Source: Gene Ontology annotations
Aspect: molecular function
Evidence codes: IBA biological aspect of ancestor; IEA electronic annotation

Catalysis of the reaction: ATP + GMP = ADP + GDP.

Genes annotated directly (1):
- guk1a (guanylate kinase 1a): enables, IEA; IBA

Identifier: GO:0004385
Parent terms: is a nucleoside monophosphate kinase activity
